Organism: Bos taurus
Source: Gene Ontology annotations
Aspect: cellular component
Evidence codes: IBA biological aspect of ancestor; IEA electronic annotation

Genes annotated directly (3):
- INSIG1 (insulin induced gene 1): part of, IEA; IBA
- INSIG2 (insulin induced gene 2): part of, IBA
- SREBF2 (sterol regulatory element binding transcription factor 2): part of, IEA

GO term: SREBP-SCAP-Insig complex
A protein complex formed by the association of sterol regulatory element binding protein (SREBP), SREBP-cleavage-activating protein (SCAP), and an Insig protein (Insig-1 or Insig-2) in the ER membrane.
Identifier: GO:0032937
Parent terms: is a membrane protein complex; is a endoplasmic reticulum protein-containing complex; part of endoplasmic reticulum membrane
